synaptic membrane adhesion
Drosophila melanogaster, Gene Ontology annotations

The attachment of presynaptic membrane to postsynaptic membrane via adhesion molecules that are at least partially embedded in the plasma membrane.

Identifier: GO:0099560
Synonyms: synapse adhesion between pre- and post-synapse
Parent terms: is a cell-cell adhesion; part of synapse organization
Aspect: biological process
Evidence codes: IBA biological aspect of ancestor

Genes annotated directly (2):
- Ten-a (Tenascin accessory): involved in, IBA
- Ten-m (Tenascin major): involved in, IBA
